Organism: Homo sapiens
Source: miEAA, miRPathDB Reactome mature

microRNAs (9):
- hsa-miR-624-5p
- hsa-miR-4260
- hsa-miR-653-5p
- hsa-miR-615-3p
- hsa-miR-4295
- hsa-miR-6716-5p
- hsa-miR-544b
- hsa-miR-193b-3p
- hsa-let-7e-3p

microRNA set: Global Genome Nucleotide Excision Repair (GG-NER)
